Organism: Candida albicans SC5314
Source: Candida Genome Database phenotype annotations

Genes whose perturbation gives this phenotype (6):
- CAALFM_C502920WA (uncharacterized protein): null, homozygous diploid, classical genetics PMID:19289605
- CAALFM_C704310CA (uncharacterized protein): null, homozygous diploid, classical genetics PMID:19289605
- CAALFM_CR04870CA (uncharacterized protein): null, homozygous diploid, classical genetics PMID:19289605
- CAALFM_CR04880WA (threonine aldolase): null, homozygous diploid, classical genetics PMID:19289605
- CAT2 (carnitine O-acetyltransferase): null, homozygous diploid, classical genetics PMID:18281597
- ICL1 (isocitrate lyase 1): null, homozygous diploid, classical genetics PMID:11452311

Phenotype: utilization of carbon source: absent (acetic acid)
Parent terms: is a utilization of carbon source: absent
